Microneme
Homo sapiens, Harmonizome dataset COMPARTMENTS Text-mining Protein Localization Evidence Scores 2025

A small, elongated secretory organelle that forms part of the apical complex, located along the main axis of an apicomplexan parasite cell within the extreme apical region and at the periphery under the inner membrane complex. Of the specialized secretory compartments identified in apicomplexans, micronemes discharge their contents first, during initial contact of the parasite's apical pole with the host cell surface. Micronemal proteins function during parasite attachment and penetration into the target cell. (Gene Ontology, GO_0020009)

Link: http://amigo.geneontology.org/amigo/term/GO:0020009
Set type: cellular component
Association: protein-cellular component associations from automated text-mining of biomedical literature
Measurement: association by text-mining

Genes (769):
CD99, MST1R, ATAD1, SUB1, DHFR, UPRT, MICOS13, ERV3-1, ERVFRD-1, ACKR1, PLP1, ERVW-1, MYH14, MORN1, CD9, ZNF395, ROM1, SHLD1, RAP2A, SORT1, CHCHD5, PFN4, PFN3, L1CAM, RHCE,
BSG, IFNG, BAG1, CSE1L, CD44, PCSK6, PFN1, MYO1B, DHFR2, FBF1, RAB5C, TAAR6, DNAAF2, TAMALIN, MXRA8, GYPC, LGALSL, VWA1, RHD, MAPK15, CD2, CETN2, RAB5A, CALM3, HSPA4,
MAGEH1, SENP7, CD8A, GYPB, CHIT1, CALML3, CTRB2, LOC102724560, CD4, PLEK2, CTRB1, EGF, PLEK, CALML6, CALML4, CALML5, XRCC5, PRKG1, IL10, CTSL, VWF, CETN1, HSPB6, CHIA, CD59,
STAT6, NEK4, RAB5B, PARL, MYC, APOA5, ADCY9, PXDNL, PXDN, KDELR1, IL4, CENPV, SECISBP2, PRKACG, PRKACB, RAB11A, MYOF, SLC5A7, POFUT2, NKTR, MYL1, TBL1X, LCMT2, CORO7-PAM16, XPO1,
ADCY10, IDE, GABARAPL2, MYOC, GABARAPL1, DNAH8, FMN1, PLCB1, CYBC1, TLR2, RAPGEF4, OPN1LW, ALDH7A1, RAPGEF3, HSP90AA1, HM13, NDST2, VPS11, SENP3, RAB6A, IL2, TNF, CTSC, CDC50B, CST2,
SLCO6A1, TSR1, EPB41, ATF6B, TUB, ZDHHC7, STAT3, GAPDH, GOLGA4, GBP1, EBNA1BP2, SKA3, CCL13, TLR4, PSMD2, ARL6IP4, PALM3, FYB1, RHAG, SCARB1, COL18A1, CAMK2G, PRAP1, TMEM115, MYO1E,
MYD88, PLPP6, GORASP2, DHX16, VPS8, IL6, PPA1, HSP90AB1, ENO2, CAMK4, PLP2, ZNF160, KLKB1, STX6, RHOBTB2, LCN8, SCAI, ADSL, CLTC, ICAM1, IL17F, VPS35, CHCHD3, SALL1, MPP3,
CLTCL1, ATG3, STAT1, EEF1A2, LRR1, DERL1, SLC35G5, EEF1A1, SPINK1, SEMA7A, TXN2, TPPP, LMLN, SASS6, IL1B, VPS26A, LMF1, THBS1, CTSS, RAB1A, DHX15, PPP3CA, TFAP2A, NTPCR, TOMM40,
ENO1, PIGU, PDE7A, TMEM102, SLC9A3, GOLPH3, HEPH, NEXN, HACD1, H2BC21, NCF4, SARS1, PLG, PPP3R1, SCARB2, HSPD1, CD36, SARS2, EIF2S1, PLBD2, DNAJC5, CAMLG, TFRC, PEG10, MTARC1,
SRC, VPS29, CD81, TLN1, OXSM, MAF1, PKM, NEK3, NFATC3, CTSB, TLR9, TUBA4A, MCF2, SLC17A1, CDC50A, MYCBPAP, GPR132, IDO1, HSD17B8, IL18, RTL5, S100A9, WDR7, CD40, DNAJB1,
TBATA, HPRT1, VPS45, TYMS, AKT1, ELOA, NME2, SEC61A1, ZDHHC2, VPS18, DHODH, MOGS, ATG7, UNC93B1, ABCD2, RTN4IP1, TGFBRAP1, IDO2, SLC44A4, LAP3, YME1L1, CCL2, PPP6C, B3GLCT, NEK1,
EEF2, SNX22, RAB1B, ATP4A, ATP12A, SCFD1, EGFR, SPAG6, RTL4, EFCAB6, NUCB1, TSPYL2, SPAG1, MORC1, GYPE, NFKB1, NLRP1, DNM1L, ELAC2, PEG3, HABP2, RCC1, HSPA1B, ZNF410, PYDC1,
GPHRA, PIGB, STX12, RAB2A, TLR5, C3, PIGV, BAG5, GBP2, UBP1, POTEF, TANK, NEK2, TGFB1, CNOT1, PIK3C3, EMP1, COQ2, RAB4A, ITPR3, ITPR1, EIF5AL1, EPS15, GSTM1, VPS39,
TUBB4B, VPS53, MSRB1, LMO7, CCR5, PPEF1, ATG12, HSPA2, CD55, HSPA1A, GLRX, ATG5, CD86, THBS3, IL15, UBL4A, CCL7, USO1, NENF, MDP1, APEH, MAPK1, BFSP2, CTDP1, CFP,
PARK7, PMCH, ANK1, ICMT, SHMT2, GFM1, H6PD, PIGW, PIKFYVE, CD40LG, VPS16, EIF2AK2, PROCR, KAT2B, SPON1, TINAGL1, EMG1, LOC102724197, RAB18, CXCL8, RTL8C, CCNL2, SOS1, PLK1, IRGM,
EGR2, CAPN1, KAT2A, FPGT, ARF1, NDST1, FDXR, STX5, ULK1, ITGAX, IL1A, REXO4, ASCL4, PPT1, IL5, GAK, CCZ1B, ATP8A1, HLA-A, EPS15L1, ZSCAN32, SEC62, DNAJA1, CLSTN1, PIK3CG,
HLA-B, MRPL23, GBA1, DBI, RAP1B, PIK3CB, TLR3, CYTH1, INS, AOPEP, PIK3CA, CSF2, SLC9C1, SP3, SRI, AKAP4, LOX, TBCE, CLASP1, STX16, SPARC, HLA-DRB1, VPS51, TP53, ZDHHC14,
ITGAM, VPS4A, ATG14, ARHGAP9, SKP1, AGBL2, OTOF, NFATC4, LRBA, IFNB1, MAPK14, LOC107987479, RARS2, IFNA1, ENTPD3, CCL22, MYO5C, SNRPF, CXCL10, MUC17, DEK, REL, MYO5A, LAMP1, EPHA2,
DNPEP, IMPDH2, PDCD5, ENTPD8, MUC4, WIPI1, CLK3, CEMP1, KCNH2, IRGC, STOM, TLR7, FHIP1B, CD3E, BET1, NLRP2, OSBPL2, TNFSF15, TUBB6, SLC9A1, RB1CC1, SYT5, CDIPT, MOSPD2, DPYSL2,
AGFG1, MYO5B, PROC, PPY, SRPK1, DERA, PI3, PMPCA, AP1S3, ECM2, TPST1, CRMP1, TXNDC9, SRP72, CISH, AP1S1, PHGDH, PDP2, CRPPA, PHF12, ICAM4, GAPVD1, RAP1A, SERPINF2, DIXDC1,
H2BC3, H2BC11, S100A11, CD80, SMARCA2, BICD2, EOGT, H3C7, H3-3B, HELQ, FMN2, TRAF6, BECN1, TEX101, CCL5, H3-7, H3C13, H3-5, IKBKG, H3-4, SNRPA, PRDX2, SOCS1, CDC42, DHPS,
RYR1, GABBR2, SELE, CCDC25, GPR119, PDE5A, PGAP1, SNAP91, MAPK8IP1, EXOC8, SERP1, ZDHHC4, GP2, FKBP1A, ADD1, TPT1, ZDHHC1, SLC9A4, HDAC3, RTL3, GUF1, TUBA3D, CHMP2A, COCH, ST8SIA2,
KDELR2, NPL, C4B, IL13, PRADC1, PIGQ, RPL36, ACSS1, NLRC5, CD200, DOC2A, GNPDA1, PI4KB, TUBB2A, DYNLL1, DYNLL2, SLC7A8, H2AC20, ACAA1, MTOR, IWS1, NEMF, TUBB8, PIGK, H2AC19,
EXOC7, CC2D1A, CCL24, SELL, TTC7A, LINC02762, TLK2, ISY1-RAB43, DEGS1, MLC1, SART1, SEPTIN8, FASLG, MRAS, CXCL1, TLR1, SEC24A, ATG10, MCM9, GLRX3, SLC38A3, TUBB4A, GDI1, PDS5B, GDPGP1,
H4C7, GATA1, CLIP1, UNK, PIGT, ENTPD1, REM1, GOT2, ADD3, FN1, AMPH, SLC35B1, NLRP8, ADD2, RYR2, ATP2A2, NEBL, FGD4, RABIF, MRC2, FDPS, ALPP, ATP6V1G1, E2F4, CHI3L2,
SUMO4, SORCS3, TUBA3E, IZUMO1, KNCN, ZDHHC3, H4C15, TUBA1C, MFSD2B, DOC2B, IGF2, TUBAL3, ANKFY1, ZNF232, PTGES3, EEF1G, HSPB3, RELA, ADI1, ITGB1BP1, DYRK4, TNFSF4, SEL1L2, TUBB, C4A,
TXK, HACD4, RRBP1, GDI2, FES, H2BK1, DDX6, GLB1, JUN, H2BW2, H2BW1, H2BC12L, GGT1, ZNF273, GPR180, H2BC13, H2BC18, TBX21, XCL1, H2BC26, H2BC17, H2BC14, H2BC9, NELFE, MARS1,
UBE2F, SRP19, SLC5A6, PSCA, FPGS, H2BC15, MYO1D, POLR2L, ACAP1, ITGAL, H2BC12, HSPA5, ELANE, SEC13, IRF1, SOCS3, H2BC4, FKBP1C, H2BC1, FGB, CASP1, SEC24B, PRKCA, FAIM, H2BC5,
ACSS2, LGALS4, VCAM1, ELOC, TCF15, CXCL9, PTS, GABARAP, MBL2, STAT2, HACD2, CCL17, SORCS2, TMED3, TUBA8, RCC1L, EXOSC8, BIN1, TUBB2B, ZNRD2, DNM2, HIP1R, PGK1, IL22, EMC1,
PIK3R4, TUBB3, PRSS57, CNDP2, PSMD5, CCR7, NANOS2, SMPD2, CYTH3, DPP3, PPP1R7, NOX5, PAICS, HLA-E, SP9, VCX, CEP250, MMP10, YWHAG, EIF1B, MCMBP, PIGL, ST8SIA4, TPI1, THBS4,
CCL20, SEC11C, NDC80, GSTA3, PMVK, FOXP3, TMED2, CD274, MAP4K4, MYB, MON1A, MYL2, SNAP23, PLSCR4, PHEX, TLR6, SORCS1, YKT6, SRP9
